Organism: Danio rerio
Source: Alliance of Genome Resources disease annotations
Evidence codes: IEA electronic annotation

Associated genes (57):
- mki67 (marker of proliferation Ki-67): implicated via orthology, IEA based on Mki67 (Rno)
- mhc1zja (major histocompatibility complex class I ZJA): implicated via orthology, IEA based on AZGP1 (Hsa)
- pdgfd (platelet derived growth factor d): marker via orthology, IEA based on PDGFD (Hsa)
- tp73 (tumor protein p73): marker via orthology, IEA based on TP73 (Hsa)
- mhc1uma (major histocompatibility complex class I UMA): implicated via orthology, IEA based on AZGP1 (Hsa)
- hdac3 (histone deacetylase 3): marker via orthology, IEA based on HDAC3 (Hsa)
- igf1ra (insulin like growth factor 1a receptor): marker via orthology, IEA based on Igf1r (Rno)
- si:ch211-218c6.8 (si:ch211-218c6.8): marker via orthology, IEA based on BCL2L14 (Hsa)
- skp2 (S-phase kinase-associated protein 2, E3 ubiquitin protein ligase): implicated via orthology, IEA based on SKP2 (Hsa)
- plk1 (polo-like kinase 1 (Drosophila)): marker via orthology, IEA based on PLK1 (Hsa)
- crkl (CRK like proto-oncogene, adaptor protein): marker via orthology, IEA based on CRKL (Hsa)
- eif3ha (eukaryotic translation initiation factor 3, subunit H, a): implicated via orthology, IEA based on EIF3H (Hsa)
- spint1a (serine peptidase inhibitor, Kunitz type 1 a): marker via orthology, IEA based on SPINT1 (Hsa)
- tmbim6 (transmembrane BAX inhibitor motif containing 6): marker via orthology, IEA based on TMBIM6 (Hsa)
- mgp (matrix Gla protein): marker via orthology, IEA based on MGP (Hsa)
- e2f5 (E2F transcription factor 5): implicated via orthology, IEA based on E2F5 (Hsa)
- atf4b (activating transcription factor 4b): implicated via orthology, IEA based on ATF4 (Hsa)
- prkcab (protein kinase C, alpha, b): implicated via orthology, IEA based on PRKCA (Hsa)
- mhc1zea (major histocompatibility complex class I ZEA): implicated via orthology, IEA based on AZGP1 (Hsa)
- igf1rb (insulin like growth factor 1b receptor): marker via orthology, IEA based on Igf1r (Rno)
- casp6a (caspase 6, apoptosis-related cysteine peptidase a): marker via orthology, IEA based on Casp6 (Rno)
- cdk13 (cyclin dependent kinase 13): implicated via orthology, IEA based on CDK13 (Hsa)
- prkcaa (protein kinase C, alpha, a): implicated via orthology, IEA based on PRKCA (Hsa)
- sars1 (seryl-tRNA synthetase 1): marker via orthology, IEA based on SARS1 (Hsa)
- baxa (BCL2 associated X, apoptosis regulator a): marker via orthology, IEA based on BAX (Hsa)
- stat3 (signal transducer and activator of transcription 3 (acute-phase response factor)): implicated via orthology, IEA based on STAT3 (Hsa)
- casp6b.2 (caspase 6b.2, apoptosis-related cysteine peptidase): marker via orthology, IEA based on Casp6 (Rno)
- bada (BCL2 associated agonist of cell death a): marker via orthology, IEA based on BAD (Hsa)
- jun (Jun proto-oncogene, AP-1 transcription factor subunit): marker via orthology, IEA based on JUN (Hsa)
- inha (inhibin subunit alpha): implicated via orthology, IEA based on INHA (Hsa)
- badb (BCL2 associated agonist of cell death b): marker via orthology, IEA based on BAD (Hsa)
- stat6 (signal transducer and activator of transcription 6, interleukin-4 induced): implicated via orthology, IEA based on STAT6 (Hsa)
- hmbsb (hydroxymethylbilane synthase, b): marker via orthology, IEA based on HMBS (Hsa)
- mhc1zfa (major histocompatibility complex class I ZFA): implicated via orthology, IEA based on AZGP1 (Hsa)
- casp6b.1 (caspase 6b.1, apoptosis-related cysteine peptidase): marker via orthology, IEA based on Casp6 (Rno)
- mhc1zda (major histocompatibility complex class I ZDA): implicated via orthology, IEA based on AZGP1 (Hsa)
- mhc1zca (major histocompatibility complex class I ZCA): implicated via orthology, IEA based on AZGP1 (Hsa)
- bmp2a (bone morphogenetic protein 2a): marker via orthology, IEA based on BMP2 (Hsa)
- bmp4 (bone morphogenetic protein 4): marker via orthology, IEA based on BMP4 (Hsa)
- mhc1zba (major histocompatibility complex class I ZBA): implicated via orthology, IEA based on AZGP1 (Hsa)
- mhc1uba (major histocompatibility complex class I UBA): implicated via orthology, IEA based on AZGP1 (Hsa)
- met (MET proto-oncogene, receptor tyrosine kinase): marker via orthology, IEA based on MET (Hsa)
- spp1 (secreted phosphoprotein 1): implicated via orthology, IEA based on SPP1 (Hsa)
- nme2b.1 (NME/NM23 nucleoside diphosphate kinase 2b, tandem duplicate 1): marker via orthology, IEA based on NME1 (Hsa)
- akt2 (AKT serine/threonine kinase 2): implicated via orthology, IEA based on AKT2 (Hsa)
- eif3hb (eukaryotic translation initiation factor 3, subunit H, b): implicated via orthology, IEA based on EIF3H (Hsa)
- baxb (BCL2 associated X, apoptosis regulator b): marker via orthology, IEA based on BAX (Hsa)
- spint1b (serine peptidase inhibitor, Kunitz type 1 b): marker via orthology, IEA based on SPINT1 (Hsa)
- angpt1 (angiopoietin 1): marker via orthology, IEA based on ANGPT1 (Hsa)
- hmbsa (hydroxymethylbilane synthase a): marker via orthology, IEA based on HMBS (Hsa)
- si:ch211-226m16.2 (si:ch211-226m16.2): marker via orthology, IEA based on CHI3L1 (Hsa)
- bcl2l1 (BCL2 like 1): implicated via orthology, IEA based on BCL2L1 (Hsa)
- cga (glycoprotein hormones, alpha polypeptide): marker via orthology, IEA based on CGA (Hsa)
- atf4a (activating transcription factor 4a): implicated via orthology, IEA based on ATF4 (Hsa)
- ghrh (growth hormone releasing hormone): marker via orthology, IEA based on GHRH (Hsa)
- mmp20a (matrix metallopeptidase 20a (enamelysin)): implicated via orthology, IEA based on Mmp7 (Rno)
- bmp2b (bone morphogenetic protein 2b): marker via orthology, IEA based on BMP2 (Hsa)

Further genes annotated to more specific terms (100):
- stat1b (signal transducer and activator of transcription 1b)
- raf1a (Raf-1 proto-oncogene, serine/threonine kinase a)
- pam (peptidylglycine alpha-amidating monooxygenase)
- pdgfab (platelet-derived growth factor alpha polypeptide b)
- akt3a (AKT serine/threonine kinase 3a)
- rela (RELA proto-oncogene, NF-kB subunit a)
- mycb (MYC proto-oncogene, bHLH transcription factor b)
- insra (insulin receptor a)
- ncoa2 (nuclear receptor coactivator 2)
- esr2a (estrogen receptor 2a)
- prss60.3 (serine protease 60.3)
- esr2b (estrogen receptor 2b)
- amacr (alpha-methylacyl-CoA racemase)
- st14b (ST14 transmembrane serine protease matriptase b)
- st14a (ST14 transmembrane serine protease matriptase a)
- slc30a4 (solute carrier family 30 member 4)
- map2k4a (mitogen-activated protein kinase kinase 4a)
- fzd4 (frizzled class receptor 4)
- esr1 (estrogen receptor 1)
- cd9b (CD9 molecule b)
- pdgfaa (platelet-derived growth factor alpha polypeptide a)
- map2k7 (mitogen-activated protein kinase kinase 7)
- apex1 (apurinic/apyrimidinic endodeoxyribonuclease 1)
- clu (clusterin)
- ccnb1 (cyclin B1)
- myca (MYC proto-oncogene, bHLH transcription factor a)
- gstp1.1 (glutathione S-transferase pi 1.1)
- smad4a (SMAD family member 4a)
- igf1 (insulin like growth factor 1)
- zgc:92313 (zgc:92313)
- raf1b (Raf-1 proto-oncogene, serine/threonine kinase b)
- ptgs2a (prostaglandin-endoperoxide synthase 2a)
- ilk (integrin linked kinase)
- ptgs2b (prostaglandin-endoperoxide synthase 2b)
- aurka (aurora kinase A)
- lrp1aa (low density lipoprotein receptor-related protein 1Aa)
- nfkbiab (nuclear factor of kappa light polypeptide gene enhancer in B-cells inhibitor, alpha b)
- lrp1ab (low density lipoprotein receptor-related protein 1Ab)
- adipor1b (adiponectin receptor 1b)
- rxrab (retinoid x receptor, alpha b)
- stat1a (signal transducer and activator of transcription 1a)
- braf (B-Raf proto-oncogene, serine/threonine kinase)
- insrb (insulin receptor b)
- phb1 (prohibitin 1)
- cd9a (CD9 molecule a)
- cyp19a1b (cytochrome P450 family 19 subfamily A member 1b)
- fgf2 (fibroblast growth factor 2)
- fgf6a (fibroblast growth factor 6a)
- tp63 (tumor protein p63)
- lef1 (lymphoid enhancer binding factor 1)
- pik3cb (phosphatidylinositol-4,5-bisphosphate 3-kinase, catalytic subunit beta)
- bin1b (bridging integrator 1b)
- cyp19a1a (cytochrome P450 family 19 subfamily A member 1a)
- chd1 (chromodomain helicase DNA binding protein 1)
- pdgfra (platelet-derived growth factor receptor, alpha polypeptide)
- carm1 (coactivator associated arginine methyltransferase 1)
- camk2n1b (calcium/calmodulin dependent protein kinase II inhibitor 1b)
- cdkn1ba (cyclin dependent kinase inhibitor 1Ba)
- kdr (kinase insert domain receptor (a type III receptor tyrosine kinase))
- akt3b (AKT serine/threonine kinase 3b)
- grb2b (growth factor receptor bound protein 2b)
- ikbkb (inhibitor of nuclear factor kappa B kinase subunit beta)
- map2k4b (mitogen-activated protein kinase kinase 4b)
- stat5b (signal transducer and activator of transcription 5b)
- cdkn1bb (cyclin dependent kinase inhibitor 1Bb)
- fgf6b (fibroblast growth factor 6b)
- ar (androgen receptor)
- stat5a (signal transducer and activator of transcription 5a)
- rxraa (retinoid X receptor, alpha a)
- timp4.1 (TIMP metallopeptidase inhibitor 4, tandem duplicate 1)
- akt1 (AKT serine/threonine kinase 1)
- map2k6 (mitogen-activated protein kinase kinase 6)
- adipor1a (adiponectin receptor 1a)
- camk2n2a (calcium/calmodulin dependent protein kinase II inhibitor 2a)
- camk2n1a (calcium/calmodulin dependent protein kinase II inhibitor 1a)
- timp4.2 (TIMP metallopeptidase inhibitor 4, tandem duplicate 2)
- aurkb (aurora kinase B)
- prkcq (protein kinase C, theta)
- csf1ra (colony stimulating factor 1 receptor, a)
- creb3l4 (cAMP responsive element binding protein 3 like 4)
- fgf8b (fibroblast growth factor 8b)
- nuf2 (UF2 component of NDC80 kinetochore complex)
- smad4b (SMAD family member 4b)
- adipoqa (adiponectin, C1Q and collagen domain containing, a)
- map2k1 (mitogen-activated protein kinase kinase 1)
- grb2a (growth factor receptor bound protein 2a)
- timp4.3 (TIMP metallopeptidase inhibitor 4, tandem duplicate 3)
- ccne2 (cyclin E2)
- areg (amphiregulin)
- nfkbiaa (nuclear factor of kappa light polypeptide gene enhancer in B-cells inhibitor, alpha a)
- csf1rb (colony stimulating factor 1 receptor, b)
- fgf8a (fibroblast growth factor 8a)
- hdac1 (histone deacetylase 1)
- zgc:56622 (zgc:56622)
- btg2 (BTG anti-proliferation factor 2)
- mapk1 (mitogen-activated protein kinase 1)
- gstp1.2 (glutathione S-transferase pi 1.2)
- adipoqb (adiponectin, C1Q and collagen domain containing, b)
- atm (ATM serine/threonine kinase)
- flt1 (fms related receptor tyrosine kinase 1)

Disease: prostate carcinoma
A prostate cancer that has material basis in abnormally proliferating cells derives from epithelial cells.
Identifier: DOID:10286
Synonyms: carcinoma of prostate
Parent terms: is a prostate cancer; is a carcinoma
Child terms with annotated genes: castration-resistant prostate carcinoma (6); prostate adenocarcinoma (48); prostate carcinoma in situ (52)
